# Isolated ATP synthase deficiency ORPHA:254913

Organism: Homo sapiens
Source: Enrichr library Orphanet Augmented 2021
Set type: genes associated with a disease
Resource: http://www.orphadata.org/

Genes (107):
UBE2L3, COX5A, ZNF580, VAMP2, PSMF1, ATP5PF, NDUFB10, FKBP3, TECR, SDHC, C22orf46P, RNF208, MRPL2, DNAJC30, ECH1, MTCO2P12, SEPHS2, SRP14, UBE2V1, RAB7A, PMVK, BANF1, ZNF444, NDUFA7, MRPL12,
ATPAF1, NUDC, COX4I1, RPS16, RNPS1, FAM222B, CALM3, ATP5MC3, CHERP, GOT2, EIF1, ATP5PO, TRAPPC1, ATIC, HNRNPH3, ZBED3, ATP6V0C, SF1, PSMC5, ATP5MK, SLC25A23, PABPN1, ERAL1, MICOS10, ATP5F1A,
MTATP6P1, MT-ATP6, DYNLRB1, C6orf136, ATP5F1E, SRP68, CHCHD10, MDH2, ATP5MC2, TARDBP, RAD23A, MRPL34, MTCO3P12, ATPAF2, MT-ATP8, ANKRD13C-DT, MTCO1P12, NDUFB8, PCBP1, SDR39U1, SMDT1, NDUFA10, ANP32B, ATP5MF, CTDNEP1,
SNU13, MLF2, VPS4A, TMEM143, OXA1L, HIRIP3, PRCC, MTND1P23, WBP11, RAB11B, MTND2P28, SSU72, MRPL4, COPS6, HNRNPD, PCBP2, COPS7B, ATP5F1D, NDUFB4, TXN2, ENSA, CS, MRFAP1, HNRNPA3, SP2,
NDUFA8, MRPL10, ATP5IF1, DMAC2, HADH, TSR2, ATP5MJ
